GO term: protein ufmylation
Species: Gallus gallus
Database: Gene Ontology annotations
Description: Covalent attachment of the ubiquitin-like protein UFM1 to another protein.
Identifier: GO:0071569
Parent terms: is a protein modification by small protein conjugation
Child terms with annotated genes: protein polyufmylation (5)
Aspect: biological process
Evidence codes: IBA biological aspect of ancestor; IEA electronic annotation; ISS sequence or structural similarity

Genes annotated directly (6):
- DDRGK1 (DDRGK domain containing 1): involved in, IEA
- CDK5RAP3 (CDK5 regulatory subunit associated protein 3): involved in, IEA
- UFL1 (UFM1 specific ligase 1): involved in, IEA; ISS
- UFM1 (ubiquitin fold modifier 1): involved in, IEA; ISS
- UFC1 (ubiquitin-fold modifier conjugating enzyme 1): involved in, IEA
- UBA5 (ubiquitin like modifier activating enzyme 5): involved in, IBA; IEA; ISS
